TOR1B
Homo sapiens, Harmonizome dataset Pathway Commons Protein-Protein Interactions

torsin family 1, member B (torsin B).  (NCBI Entrez Gene Database, 27348)

Link: http://www.ncbi.nlm.nih.gov/gene/27348
Set type: interacting protein
Association: protein-protein associations from low-throughput or high-throughput protein-protein interaction data
Measurement: association by data aggregation

Genes (100):
ABHD10 AIFM1 ALDOA ALYREF ANXA2 ANXA5 BTF3 CALM1 CALR CCT5 CFL1 CLU CMBL CPS1 CTSD EEF1B2 EIF2S2 EIF4A1 ELAVL1 ENO1 ERO1A ERP29 FBXO6 FKBP10 GANAB
GLB1 H2AX H4C6 HEXA HIBCH HNRNPA1 HNRNPA2B1 HNRNPAB HNRNPC HNRNPD HNRNPDL HNRNPH3 HNRNPR HSD17B10 HSP90AA1 HSP90B1 HSPA1B HSPA1L HSPA9 HYOU1 ILF2 LDHB LGALS3BP LMNA MATR3
MSI2 MSN NACA NAXE NONO P3H1 P4HA2 P4HB PABPC1 PARP1 PCBP2 PDCD6 PDIA4 PDIA6 PEF1 PGK1 PKM PLOD1 POFUT1 PPIA PRDX3 PRDX4 PRDX6 PRKCSH PSMB3
PSMB4 PTGES2 RAB11B RMDN1 RPLP2 RPN2 RPS10 S100A4 SLC25A6 SOD2 SSBP1 SUMF2 SYNCRIP TAGLN2 TKT TOR1A TOR1AIP1 TRAP1 TXNDC12 TXNDC5 VAT1 VPS35 YWHAB YWHAE YWHAZ
